Set: Pons (part 2 of 2)
Species: Homo sapiens
Database: Enrichr library Jensen TISSUES
Set type: genes or proteins expressed in a tissue or cell type
Resource: http://tissues.jensenlab.org/

Genes, continued:
NSA2, GLS2, JPT1, DNTTIP2, UFM1, ABTB1, SANBR, ZNF816, CUL1, IGFBP7, NSFL1C, GOLGA3, GSS, SUMF2, EIF3H, RCOR2, CUBN, PSD3, UGCG, LRRFIP1, MRPS25, NBR1, FABP7, HMX3, FABP5,
ITPA, SNRPB2, SMIM7, PRKAR2B, AIMP1, PRPF19, PPP1R1B, SYT14, BCL7C, U2AF1, SUGP2, ASTE1, TIMM8B, EIF4H, RIPOR1, MCAM, E7EQL1, CHURC1-FNTB, RANBP6, TMUB1, SACK1B, DNAJC4, LMBR1L, GRPEL2, EIF4A1,
SH3GL1, HLA-E, GTF2E2, PPP2CA, SYVN1, AHCY, HP1BP3, DYDC2, NUDT4, RGCC, LRIG1, SDHC, SLC35B1, SAMD10, FOXJ2, CSMD3, TFE3, MAST2, RNF216, NREP, CENPS-CORT, GTSF1L, TNPO2, NDE1, SERPINF1,
RPS19, UCHL1, AHCTF1, PMP2, PNRC2, HNRNPA2B1, G6PC3, CDK5RAP3, JUNB, ATP2A2, COX6C, DKK3, C6orf62, CDK10, ATP6AP1, L1CAM, TIGD4, HES1, BBLN, NCKIPSD, SGSM3, TRAPPC2L, CEP85L, PNKD, CDC20,
PFDN6, ANKRD20A1, COPS7A, KLHL9, DPH1, TMEM68, BMAL1, R3HCC1, AFG2A, IARS1, TXNL4B, CLASP2, ETNPPL, ERGIC1, JADE1, ACTR2, TCEAL5, SRL, PSMA6, MMGT1, PRSS48, IRX3, CMYA5, GRIA2, BCR,
KAZN, PRMT5, TSR3, ARHGEF12, PHF20L1, CSNK1E, MRPS10, ACVR2A, PSMD10, TRAPPC14, GPR27, CLU, HNRNPUL1, FKBP1A, SPRED1, UBA2, CLEC18C, AP3B1, TECRL, HIGD1A, ABCE1, GAPVD1, NME1-NME2, CLSTN1, GGPS1,
LRRTM2, SLC17A7, PNMA1, HS6ST2, UBE4A, TOMM34, DALRD3, NDUFB3, RBM39, ZBTB22, TSPAN7, HERPUD1, STAMBP, ASAP1, HOXC13, STX19, IK, UBE2V2, TBC1D22B, RPN2, BTBD6, SULT1C3, POLR3H, RNASE1, PRELID1,
MCCD1, AHSA1, LAPTM4B, KDM4A, FAM43B, CAMK2G, SLC25A5, FYRD1, NAA10, SLC25A22, FAM53B, COPS4, JAG2, PHLDB1, SYNPO, PARP1, FAM193B, STOX1, FAM184A, HSPA8, PITPNB, PTTG1IP, LRRC4C, DYNC1LI2, WDR7,
PI4KA, CFAP43, MAPRE3, CALU, RELA, MAPRE1, PHLDA1, GNL1, SLC9A6, PCSK1N, TUB, H1-10, MBOAT7, STARD7, SCAMP5, PITHD1, CDHR3, H4C9, HTATSF1, PSME1, GUCA2A, H2AZ1, MRPS5, CSRP1, PCP4,
CYFIP2, APOC2, B4GALT5, ARCN1, LMO2, PDCD5, FMNL2, GIMAP7, UBL5, DDIT3, PSMD11, NAA60, RAB3GAP1, TLE5, MYL6, RASGRP2, TUSC2, R3HDM4, PSMA7, ATIC, NT5C, CCNY, ATP5MJ, SKP1, ASB8,
YPEL1, IBA57, CPT1A, REXO2, SPOCK1, FLRT2, COL6A1, HCLS1, HRAS, SAMM50, NUAK1, KIAA0513, LACTB, RBM22, HERC1, ITPR1, CDH13, PRICKLE1, ITFG1, STMN1, XPNPEP1, ERC2, AADAT, ATG13, SMARCC2,
MEF2C, SSRP1, MAL, CREB3L2, RSL24D1, FYB1, LYRM1, SAMD11, PLP2, CETN2, PGBD2, RNF13, YBX3, NR3C1, ANP32E, BEX4, TIGD5, ATP9A, ADO, DHFR, SRRM1, SNAPC5, LASP1, CTNND1, PLOD1,
GPM6A, SORBS3, SCOC, LONP1, BAZ1B, SOX10, UBQLN2, RETSAT, RAB31, SNAP91, MAP2K1, C1orf122, CSPG5, RBM7, EFHD2, NR2C2, RAB4BP, UBE2B, CBX2, CHLSN, PSENEN, SYP, TMEM147, TAC1, ARPP21,
ADAMTS1, KANK3, PLEKHO2, ARHGEF17, PHLDB2, PELP1, DYNC1H1, HMGCL, CCDC85B, EIF2S1, HAMP, ATP6V1A, RIMS1, HS3ST2, RCBTB1, MAP3K12, MFGE8, PSMC5, QDPR, MYT1L, VSNL1, TNRC6A, ZNF76, PTCHD3, UBE2L6,
BTNL3, UBN1, TXN2, MTSS1, SLIT2, REEP3, PIH1D1, BASP1, MYH10, CLTRN, PAM, ZNF704, CCDC71, UBE2F, EIF3CL, MORF4L2, GTF3C1, PAFAH1B1, ZBED10P, ATRNL1, HIBCH, BSDC1, RMDN3, RAB2A, CCDC25,
MLXIPL, PIGK, TRO, LSM4, CAVIN3, IDS, ZFR, PRKACB, GTF2F1, PRDX2, ISG15, GPATCH4, MSL1, HERC4, TYW5, DBNDD2, METTL21A, COL1A2, SF3B5, PPT2, RAB7A, MED10, PLEKHJ1, IP6K1, TMSB4Y,
SMAP2, IER3IP1, PIP4K2B, DSTN, CSF1, BBOF1, GSTA4, PPHLN1, LMNA, RPA1, DUSP26, MTDH, ITGA5, ABCA13, ANAPC5, CTSB, ZFP57, SPATA31G1, CRTAC1, SEC61G, C11orf68, ATP6V1H, RUVBL1, ALK, TM9SF2,
GNL3, TTYH2, SH2B2, TMEM214, TERF2, OTUD6B, GRB2, ADCK2, RPL19, AP2S1, ANXA11, CLSTN3, SGSM2, SELENOF, HAT1, TIGD7, CLDN5, CAVIN1, CRELD2, ARHGAP18, DAZAP1, ULK4, GNG4, NOAZFP, TSPAN13,
LAPTM5, NRXN1, GLT8D1, APOL3, ACTL8, CYB5B, GNB1, RANBP9, USB1, IRF3, HSPA1A, PIN1, ZDHHC8, ATP5F1B, NBEAL1, ARL5A, KIAA1958, FGF1, HLA-DRA, CSN2, LY6H, ATP6V0D1, MYO10, BNIP3, RNF7,
HPS6, DMWD, PRKCI, PUM2, ZDBF2, CDK2AP1, AACS, CREBL2, GANAB, RASEF, FAM162B, TET3, USP48, NHERF1, IGSF9, TK2, ZNRF4, DRAM2, SRRT, PPP2R2C, IL6, MGAT1, DPM3, INSIG1, SEMA4C,
RRS1, CHD6, CTNNB1, SRSF9, NAALADL2, HDAC2, PPP1R13B, SETD2, LCMT1, GRHPR, EGFL8, CADM3, UBA6, STAB2, AMT, IL22RA2, GPRASP1, EFR3A, CCT4, ADAR, ZNF641, CPE, SLC17A8, RAB15, SYF2,
RETREG2, ECHS1, ANXA6, PTBP1, PPP1R1A, FAIM2, SPATA16, ETFA, DOCK9, TMEM184B, SLC6A8, PACSIN1, SYT4, SV2A, MRPL52, COQ9, ARHGEF9, SEMA4B, TSC22D3, AHCYL1, FARSB, ITGA9, FAM89B, LDB3, ZNHIT1,
RPL30, ZFAND5, F8A2, CDC123, AZI2, TMEM258, MMP24, MGP, RSPH10B2, RABL3, PFN2, SMPD4, SULT4A1, OSBPL8, WWP1, SLC26A7, TMEM25, GRAMD2A, STEAP3, HADHA, TFDP1, ASL, MRAS, IBSP, PDXK,
ZNF562, SLC40A1, PDYN, EIF4A3, CRCP, MEGF9, MRPL28, NUCB1, NAP1L4, DRAP1, C11ORF48, ATP1A2, AUP1, ABCA2, TCEANC2, NYAP2, SLC6A1, MTCH1, SGIP1, CDC42, SOD2, TESPA1, MYC, POLG, MOAP1,
TBC1D4, SSR1, ARF4, EIF6, NDUFA13, CHGA, BTBD2, YARS1, ZNF669, P2RX2, PLCD1, PEX5, LRRN3, SARAF, STK40, SPP1, IQSEC1, OPTN, FANK1, TMEM59L, RPS27A, TBCB, MPHOSPH6, RBM23, CEP15,
STEEP1, EIF4EBP1, ZIC2, RAB1A, HEMGN, SUN2, SUCO, ELOB, CEP20, UBE2L3, PLEKHG5, REC114, CDC42SE2, RPF2, PSMA1, RRAGA, SYT13, ENC1, RPS26, SLC25A4, DKC1, IFI30, MARCHF6, PCNP, BHLHE40,
NOP10, ST13, ANK3, CREG1, EIF5, CUX1, HSPA2, RCC1L, SIRPA, WNT3A, NLRP1, ESPN, ACAA2, DNAI3, CLIP1, SEMA3G, XPO6, RPL27, PRTFDC1, DYNC1I1, IFNGR1, ACIN1, AHSA2P, ARHGAP21, PTPN11,
WDR6, MAP1LC3B, CARNS1, OGFR, COMMD2, TM9SF3, NAA16, RAD9A, CAMK2N1, ZC3H7A, TBC1D5, CHRM5, TMTC1, ZYX, REEP5, RGS7, BAG6, HEXB, ADAMTS19, PLTP, PON2, CTTN, JAKMIP3, CNPPD1, RAD21,
VDAC1, ERGIC3, WIPF1, JMJD1C, CCER1, SET, CANT1, ARRDC1, POMP, RPS18, PPT1, CNOT1, CENPBD1P, OGA, PPP1R11, CHORDC1, FUT3, CRBN, USP7, SLC35E2B, CDIPT, FLOT2, PRKCB, PTPRK, SPINT2,
IL17RA, NOP53, WDR83OS, YWHAH, CENPL, GATM, CLTA, PPM1H, B4GALT4, POLE3, CDC50A, NEFM, CFAP97D1, MCM7, RPA3, KLF14, RPL17-C18orf32, CSNK1D, KRT10, OVOL2, SLPI, MLF2, ATP13A2, ATP6V1D, CSRP2,
SERBP1, CHP1, TMEM160, SMYD2, TIMM17B, DNAJB1, SAE1, GNAQ, ATXN1, EVI2A, DDX18, PIGO, NRN1, BEND5, XRCC1, ATP11B, EML4, SPTBN1, SERTAD1, ERMN, H2AZ2, NDUFB10, PTAFR, HPCAL4, GPM6B,
ZNF365, LMNTD1, ACTR1B, PSMG2, ANAPC13, COXFA4, PHB2, NRSN2, XPC, LARP6, CTSA, GGACT, SRSF5, PRPF38A, PIPOX, NCK2, NXPE1, UBE2C, TIMP1, MATR3, FKBP3, LRRC39, DDX46, NCKAP1, UBC,
LAMB4, TYROBP, IQCC, NEIL1, SKA2, GRIK1, C1QTNF6, RASA1, SIRT3, RPS17, FRA10AC1, ZNF354C, LIME1, POLR3K, DNAJA1, POLR2H, DFFA, RERE, CYC1, CYRIB, PSMG1, ZMYND11, KAT2A, RTBDN, ITIH5,
KCNJ4, ATP8B4, FERD3L, FOXO3, C14orf39, KDM2A, TEX2, CIAO2B, FPGS, FAM171A1, COG1, DENND2B, SNUPN, RAD23B, LRRCC1, KIF5B, RBMX2, PUM1, EML6, RSF1, YME1L1, EBAG9, SHKBP1, UBR3, RNF126,
NANS, SNRNP70, SH3BGRL, SBNO2, SRP19, PLEKHA7, DDX21, KAT8, ALDH1A2, CRY2, PRRX2, SLC38A11, SRSF2, SERP2, MARK4, MYLK, PNPO, GUK1, COL27A1, ADH4, LBX2, ADCY5, FASTK, POLR2K, RSPH4A,
MSRB1, SPOP, ATPAF1, ADAMTS3, ANO8, SYNE2, VIRMA, DPM1, SASH3, ASPH, PPP6R1, SECISBP2, NDRG3, SEPTIN5, DYNLT2, ZNF768, SLCO6A1, C12orf57, TMPRSS11A, TNPO1, CCT5, RUNDC3A, ARFIP2, VAPB, GIGYF2,
GNPAT, TMEM92, GPRC5B, LSMEM2, RAB11A, MTPN, TUBB4A, ATOH8, ISY1, TMEM263, RHCE, SND1, ATP1B2, ATP6V0A1, MDH1, EPB41L2, RDH11, TPPP, POLB, KCNN4, SRPK3, MVK, PGAP2, ITM2C, NOTCH2NLA,
FKBP15, FRG1, SPOCK2, DOHH, RCHY1, NINL, ENO2, TIAM1, BUD31, ZNF83, MCTP1, TMBIM6, RPL36A, ACTN1, DAAM2, CNPY3, SAT1, PPP1R3B, TAP1, CKMT1A, LGALS3, HNRNPF, PILRB, COPS9, ANK2,
UTP23, SAFB, MYL10, CSF1R, CSNK2B, STAG2, MTSS2, BOK, MARK3, GPAT4, DYNLT3, MISO1, SMTNL2, MORF4L1, DRC4, ABHD17A, DNAJC6, HLCS, CPSF2, IGSF8, KHDRBS1, RWDD1, ATOSA, UBE2O, RTN1,
RAP2A, APOL2, DDX41, HMGN3, FIBP, HSPA12B, RFX5, ZNF385B, LYSMD1, GABRB1, MYO9A, PRSS23, DDAH1, IFI16, TMEM134, PCF11, NOL4L, PSMC1, RNF10, KCNG4, CALM1, HSBP1, VAMP2, PSMB3, HIF1A,
HSP90AB1, VDAC2, TMEM222, CCT7, CLIC4, UBXN6, SPATA18, NAP1L3, ENSA, CYSTM1, POLR2J, PRKCQ, ITGB7, RPP30, GORASP2, C3orf18, CCDC136, OAT, SPCS1, PTPRZ1, HSPB8, DOCK11, DLG1, PAXBP1, ADAM32,
RHBDD3, TMEM18, HNRNPH2, CHGB, HSPH1, STX12, GLUL, ZSCAN18, CNDP2, BUB3, IFNAR2, CNRIP1, GH2, WSB2, NFASC, EGFL7, ELOF1, ASAP2, NAT9, PI4KB, RAPGEF5, FOXH1, CRTC3, TRIM44, CIC,
NCLN, TMX3, SETD9, MRPL20, LRRC47, NTAN1, PTP4A2, DGAT2L6, CES2, RAB6A, ASAP3, PNMA2, INO80B, SDHD, ITGAL, YTHDC1, DDX39B, MKRN1, NIPSNAP2, SLC25A51, NAPA, ANKRD11, GYPC, FIP1L1, CDK12,
DPP10, C1orf35, DUSP1, B2M, TOMM22, ERH, ARL6IP5, STAT3, PRR13, PPP1CC, NFATC4, ILRUN, UNC13A, RFTN1, MEIS2, PLPP1, DHCR24, STAT5B, SLC4A1, YWHAE, GJA1, NCOA4, 61E3, PITPNA, EXOSC3,
FAM111B, PDIA6, SIPA1L1, TBKBP1, DHX32, RPL35, PSMD7, DTD2, OSBPL1A, SMIM29, TMT1A, ZNF706, PLP1, CXADR, PPP1R14A, LMBRD1, CHD4, PLEKHH2, SLC25A18, ABAT, CUL3, AGT, NRK, OAZ1, SEC11C,
IFI35, KIF1B, GLMP, ZNF331, AKTIP, BTF3L4, ARHGEF4, DDX5, DYDC1, PPM1A, MRPL14, NDUFB9, ITPRID2, ADD2, C1QL1, SCAP, REPIN1, NRGN, GNPDA1, PYCR1, MIEN1, LARP1, SLC39A13, ALDH9A1, NOMO1,
MT4, GADD45A, ANP32A, TIMM22, PJA1, DHRS7, NCAPG2, SCO2, FAR2, JTB, NRXN2, CNTN4, FXYD3, RRBP1, DPYSL3, MTIF3, DPY19L1, PHF3, GNG5, DYNC1I2, VDAC3, NT5C1B, UQCR11, SF3B6, ADM,
DYNC2I2, C15orf61, SNX27, CFAP36, OR52K1, MAPKAPK2, SLC20A1, CYP51A1, ARSK, CLINT1, PDE2A, KMT5C, REV1, ATP6V1G2, FNTA, SCAF11, SPG21, RAX2, PPA2, BCL11A, TTI1, ATP5IF1, MYO1F, FOLR1, BRD2,
BZW2, STRAP, SATB1, ZNF91, PLEKHG6, EIF3K, EIF1AX, PEG3, GNAI2, ATG9A, LZTS3, TMEM117, KIF27, CLDND1, CSRNP1, UBR1, POC1B, FOXN3, FAU, YIPF6, HINT1, SPON2, KLK9, FADS1, FBRS,
RAN, TBCA, ADNP, NDUFC1, DDX55, CAPRIN2, RUSC1, NISCH, MIPOL1, CAPZB, RNASEK-C17orf49, KPNA2, IGFBP6, TMF1, YTHDF1, HNRNPC, WWTR1, PALM2AKAP2, SLC30A1, SEC61B, PNPLA6, PTK2, ZNF629, PPP1CB, SUGT1,
TBK1, B3GNT4, POLR2J3, SERINC3, MAT2A, NPTX2, ST3GAL4, ZSWIM8, MACROH2A1, DOCK1, PCBP2, UBB, HNRNPK, MBD3, ZBTB38, NXPH3, ANKRD13C, GDI2, CST3, ACADS, CNGB3, NPPA, RPS29, TAF15, ALDOC,
MRPL24, BAZ2A, MSRB2, WDR26, TSG101, MRPL12, TIMM9, TMEM176A, PFDN4, AP1S3, ZNF236, AAMDC, TMEM50B, TRIM28, PRDX6, CYP2A13, RBM6, STX8, ADRM1, RPS5, SCN10A, CLCN7, CLNK, NDUFS3, EPHX1,
LCN2, RHOC, BTBD1, TXNL4A, RAB5A, UQCRB, ZNF300, MICOS13, SPAG17, SESN1, TMSB4X, PBXIP1, CISD1, RAB40B, CAPS2, CROCC, NFU1, QKI, CD74, ZNF181, FAT1, UQCRC1, MPC1, GPX3, IDH2,
PSMD3, GMFB, GRIA1, FGFR1, SERF1A, NPC2, FAM234B, RANGAP1, STMN2, MINDY3, PLPPR2, PLEKHB2, ADGRD2, MISP, S100A1, BSG, DDX3X, TST, TPR, GCSH, PPP2R1A, SLC38A2, TMEM243, FBXW11, SEMA3F,
NDUFB1, DRG1, ARPC4, RNF135, IFT46, EEF1B2, MAN2A2, TUT1, YJU2B, CEMP1, PEG10, NSF, A1CF, MGST1, MFN2, XPO7, UQCRC2, LIPJ, DAB1, GLO1, SLC25A3, RTCB, SUZ12, ESRRA, H2BC26,
WIZ, MSMO1, PGK1, ZMIZ2, RPS3, B3GAT1, NCAPD3, WIF1, FAM174C, FUZ, ZSCAN22, RAF1, EFEMP1, FTSJ1, TMSB10, FABP2, SEPTIN4, PRXL2B, FAM131A, EVL, GDPD2, PSMD4, CUEDC2, ENY2, CHST2,
MAP3K11, TBL1XR1, JSRP1, PRRC2C, SLC50A1, WDR1, SERPINI1, ANAPC11, TAX1BP1, CD47, DDX53, ARHGDIG, ZNF526, ZNF581, MED29, FAM216A, NEDD8, SEC31A, MUC19, PAAF1, ZNF384, PDE4B, HNRNPL, ITGAV, ADPGK,
SCNN1A, SPNS1, GRB10, BTG2, AARS2, HORMAD1, ELP3, SRSF3, EPB41L1, TMEM115, STK39, NDUFB5, MOB4, UBE2G1, FAM8A1, ADAMTS15, DTNBP1, RPL9, UBE2D3, HDGFL3, MDH2, TPD52L2, SMARCA2, NOSIP, SNX19,
PDAP1, SNX17, TRIM8, DAPK3, NOTCH3, ZNF428, COPB1, MEAF6, COQ2, ANKRD42, LVRN, ZNF284, PPP6C, SACK1A, GABRR2, NADK2, BCAS1, GP1BB, KIDINS220, VGLL4, COX8A, OSGIN1, PPIG, GTF2H5, DNASE1,
RNF115, HSPA9, SART1, GATD3, DNM1, PFKFB3, PLD2, PTPRD, PLPP7, PGAM4, BBS1, ATP5F1D, GLS, TATDN2, DHRS4, ATXN10, COPA, SF1, PPP4R3A, AKIP1, BCAP31, IQCJ, PRKAR2A, CEBPD, HOXC11,
FMN1, SNRPG, TMED10, FDX1, DNMBP, UROD, CIMIP2C, ZNF146, WNK2, HECA, C1orf198, ABCA5, CABIN1, MAP1A, ZNF607, LYSMD4, FTO, PRR4, CORO7-PAM16, MBL2, CARMIL2, OFD1, SGK1, NDRG2, TANK,
SLC49A4, PYM1, FGD1, SLC1A3, C1orf56, ALDH3A2, PCDHGC4, SPATA20, SLC25A36, DDOST, CPN2, ETV3, DYNC1LI1, ADSL, LTAP1, TGFBR2, TIMM21, BLTP1, PSMD13, H3-3B, RALBP1, UBE2Q1, LRRC8D, TNS1, DOCK7,
OCSTAMP, FLYWCH2, ARNT2, AC115618, LIPI, YS003, IMPA1, H2AC25, ZNF75D, DDR1, DUT, LUC7L3, RPL32, TAMALIN, HSPD1, GNA14, UBE2M, ZDHHC19, RNH1, APBB1, CACNG3, SLC25A47, APLP1, RSPH10B, CTSL,
PLAAT3, PRRC2B, LIMS2, NPRL2, TMEM126B, UQCRQ, DNM3, SHANK2, BROX, GAS7, AP5S1, BMI1, NDUFS5, HUWE1, CRYL1, SPAG8, ARHGEF25, LAMTOR5, PCDH12, SNN, PER1, SNX5, CMAS, GON7, INSR,
TOMM7, KIAA0319L, APBA2, YPEL5, WDR12, CD81, SH3RF2, DCAF4L1, HTT, EEF2, SH2D4A, SPRYD3, CDKN1A, HIP1R, GADD45GIP1, CCDC8, MFAP1, ELAVL3, ITIH2, RAB3IL1, MRPL2, ANKRD36BP1, DMKN, SLC3A2, PPME1,
CASP8, ADAMTSL3, RPS15, CIRBP, HSD17B12, PBX2, ZNF444, AIP, ANO3, TTC14, SIRT2, GRB7, WDR77, PINK1, TCEAL9, ANKAR, UCP3, RPS10, ARVCF, SDF4, HECTD4, RNF187, CELF4, GCC2, KIF13A,
AGPAT5, TMEM254, FKBP2, SCN1B, CTNND2, NEK7, MRPS26, RFK, SLC29A3, LILRA4, ZNF692, CCAR1, RHD, EIF3D, PAM16, RBM38, EIF1, NFYB, ACAA1, NDUFS6, DPP9, GAP43, NECTIN2, SLC1A5, COL18A1,
UNC80, KIRREL2, PCBP1, SCP2, ST6GAL1, SMARCA5, MAP6D1, JUND, MARVELD3, UQCR10, COX19, KARS1, RPLP1, GOLM2, PRICKLE4, NT5E, PDCD10, WTAP, PLEKHM2, MBOAT2, PIK3CB, RARRES2, CTNNA2, SELENOK, FEZ1,
XPO1, SNRNP48, ATP1A1-AS1, PER3, AZIN2, RPL11, NUDCD1, PDZD4, LARS1, ARPC5, PNMA8A, ARL4D, SEMA6A, NDUFAF3, CRYAB, MGST2, CENPB, CANX, DGCR6, YWHAB, TMEM150A, COX7A2, VPS28, DYRK1A, KRTAP3-2,
MUS81, RNF122, TASOR, OMG, CCDC125, HDAC8, PRMT9, MED13, NDUFA12, COL5A3, SUCLG1, HDDC2, MRPL9, HOXB3, GGCT, TFRC, ZRANB2, BAG1, SLC22A14, CAPZA2, NCBP2, MMD, ZNF385A, SHMT2, SNX25,
HDAC6, TMEM59, FRMD5, NDUFB6, ATP13A3, AEN, AMMECR1, TOP1, TSPOAP1, BIVM, MAGI3, CKMT1B, ABCC1, BECN1, VTI1A, OVOL3, RAB14, GSTO1, ATP10B, LSM7, SUN1, SBNO1, YLPM1, DEK, TMEM63B,
ZNF230, CDKN1B, ZFP36, KDM5C, YIPF1, HEY1, SYNGR1, CHPF, JCAD, NGRN, TMPRSS15, FBXO34, TRMT61A, GALNT11, UCP2, EPHB3, MAP4, POLR2L, EEIG1, PHF6, RPS25, IMMP2L, ARPC1A, FSD1L, SLC71A2,
SLC38A10, RPL39, HDAC7, SST, ATP5PD, SCGB1C1, ECH1, RPL38, ATP5MC3, HSP90B1, SLC28A1, SLCO4C1, TEPSIN, DGKB, PROSER2, RBM14, SLC25A1, ATP6AP2, RPS27L, C1D, HNRNPH1, PGM2, ERCC1, KIAA1143, SLC9A7,
CELF3, OPALIN, IRF2BP1, SCRN3, CCKBR, BRWD3, PPA1, POLDIP3, CD151, DIRAS2, SAPCD1, BNIP2, KTN1, MAGEH1, NFIC, TMX4, BMERB1, SNX32, SP8, SPRY2, ZC3H6, FOXO4, RRP1, ITM2B, PSMA4,
KHDRBS3, TOR1AIP2, RNF4, AKR1A1, FOXP1, PRDX5, ABCD3, DENND4B, BAHD1, CCT6A, SNRNP27, ZDHHC6, GHITM, MPV17, DHRSX, LPCAT4, SELENOW, BEX3, KHSRP, COG8, BNIP3L, TMEM109, ARPC2, STK32B, ACP1,
DNAJB6, MED7, B3GNT1, NT5C2, CAPN12, SNRPA, LRR1, RPS7, DCDC2, CYB5R3, GOLPH3, ACAP1, WIPF2, FOXJ3, LIPE, CDC14B, MYCBP2, ITPRIP, CMPK2, SS18L2, MARCHF4, UBE2V1, EFTUD2, LIN28B, DLD,
ZNF565, MMP19, ADCY3, MARF1, CCDC73, TENT4A, IMP3, YBX1, ANKRD10, NUP43, DHX30, CKAP5, KGD4, PTPN13, PAN3, PAQR6, CCDC62, TRAF4, VPS16, MFRP, DYSF, VOPP1, RABAC1, NIPAL2, GET1,
UBL4A, DSEL, ZSWIM5, FAM153A, CBX1, DNTTIP1, DCTN3, MIDN, HACD2, ATP5MK, ROMO1, POM121, SMARCD1, GNG5B, MSN, RPS6, RPS16, RPAIN, APMAP, CSPP1, ANXA7, GPC5, TMX2, PRKCSH, H2AC21,
RO60, STXBP1, DHX16, EDRF1, PIWIL1, BCOR, HSP90AA1, FTH1, RNF103, PKHD1L1, MARS1, HDLBP, SON, AKR7A2, CMTR1, PRPF6, EZH1, RABEPK, EIF2S2, ASIC4, MRC2, SUPT5H, MTMR6, TTC3, B1H0U8,
ILF3, SFSWAP, TAOK1, LDHA, UQCRH, COPE, ACSL5, CAPN2, RPL6, EVPL, NARS1, HTR6, IGSF5, TM6SF2, CEBPB, ANXA1, DENND4C, VPS4A, CENPH, INPP5E, ATF5, LIPM, PEF1, MAG, NELL2,
RPS23, KHDRBS2, NAAA, VAMP1, SNTA1, INF2, IDH3B, NDUFB4, MAPK8IP3, CASK, IL18BP, NPEPPS, MUTYH, LPL, ATF4, TGOLN2, DPY30, UQCRFS1, EIF3E, DPP7, DYNC2LI1, SPTBN4, USP9X, ZFP36L2, TMED2,
UTP14C, SYT11, EIF3B, GAB4, SRRD, ST3GAL5, UCMA, PPP2R2B, NIPSNAP1, COL28A1, USP5, CBR1, SEC62, KIF3B, RHOB, PLEC, CEP19, C16orf78, CCDC92, PPP1R3C, CD99, RIDA, ZNF823, EML2, RNF19B,
DNAH17, SPTLC3, PRPF3, FUNDC1, TEX261, FUT7, CA14, NUBP2, CAP1, RIMS3, TRIM13, ANAPC7, P4HTM, NEFH, NCOR2, ASS1, ATP6V1G1, UNC50, MFF, HMGA1, RBM42, FAM120A, XKR8, VAMP4, WBP2,
CADM1, RBM26, UBXN11, PDZD9, PTPN18, ZNF563, IFT80, RPL14, ZNF579, FAM222B, DSCR4, ACVR1B, NDUFA9, NET1, POM121C, MOB1A, PSMA5, CD46, NOP56, RPL37, PRAF2, ACOT8, DDRGK1, SHOC2, GET3,
SAP18, C12orf76, BLOC1S1, DDHD2, RPL18, INPP5F, HIPK2, CACNA1A, SNRPF, TBC1D10A, ZBTB18, CABP1, ZNF207, LIMS1, PABPN1, CCNI, ATOSB, SYNJ1, PPM1K, SNX1, ZMYND8, XRCC6, NPHP3, NFKBIA, OXCT1,
ARMCX6, CMC2, GRTP1, AARS1, ATP5PO, SMS, FSCN1, EPM2AIP1, RACK1, BIRC6, MRPL45, ERLEC1, TCF3, TSC22D4, COX7B, PAK3, TSPYL2, CFAP298, CFAP53, MAPK6, PGAP4, RAPGEF3, RBM17, LYPLA1, BACE1,
USP47, POLR2G, MKNK1, GTF3C2, PRRT3, SCAMP2, ALCAM, DGKA, RAB35, SOD1, UBA1
